Organism: Mus musculus
Source: Gene Ontology annotations
Aspect: biological process
Evidence codes: ISO sequence orthology

Genes annotated directly (1):
- Il1r1 (interleukin 1 receptor, type I): involved in, ISO

Further genes annotated to more specific terms (5):
Hsbp1, Hsbp1l1, Hspa1a, Hspa1b, Rbbp7

GO term: heat acclimation
Any process that increases heat tolerance of an organism in response to high temperatures.
Identifier: GO:0010286
Parent terms: is a response to heat
Child terms with annotated genes: cellular heat acclimation (5)
